Organism: Aspergillus nidulans FGSC A4
Source: Gene Ontology annotations
Aspect: cellular component
Evidence codes: IBA biological aspect of ancestor; IEA electronic annotation

Genes annotated directly (4):
- ANIA_05873 (protein gcpB): part of, IEA
- AN1361: part of, IEA
- mipA: part of, IBA; IEA
- ANIA_04867 (protein gcpC): part of, IEA

GO term: gamma-tubulin ring complex
A complex of gamma tubulin and associated proteins thought to be formed by multimerization of gamma-tubulin small complexes. An example of this structure is found in Schizosaccharomyces pombe.
Identifier: GO:0000931
Synonyms: gamma-TuRC
Parent terms: is a gamma-tubulin complex
